GO term: transmission of nerve impulse
Species: Gallus gallus
Database: Gene Ontology annotations
Description: The neurological system process in which a signal is transmitted through the nervous system by a combination of action potential propagation and synaptic transmission.
Identifier: GO:0019226
Synonyms: conduction of nerve impulse; signal transmission along a neuron
Parent terms: is a nervous system process; part of cell communication
Child terms with annotated genes: neuronal action potential propagation (1); neuronal action potential (13)
Aspect: biological process
Evidence codes: IBA biological aspect of ancestor; IEA electronic annotation

Genes annotated directly (5):
- A0A8V0YAN8: involved in, IEA
- CACNG2 (calcium voltage-gated channel auxiliary subunit gamma 2): involved in, IBA
- CACNG3 (calcium voltage-gated channel auxiliary subunit gamma 3): involved in, IBA
- CACNG4 (calcium voltage-gated channel auxiliary subunit gamma 4): involved in, IBA
- PENK (proenkephalin): involved in, IEA

Further genes annotated to more specific terms (14):
- ASIC5 (acid sensing ion channel subunit family member 5)
- CHRNA1 (cholinergic receptor nicotinic alpha 1 subunit)
- CNTNAP1 (contactin associated protein 1)
- KCNA1 (potassium voltage-gated channel subfamily A member 1)
- KCND2 (potassium voltage-gated channel subfamily D member 2)
- KCNMB1 (potassium calcium-activated channel subfamily M regulatory beta subunit 1)
- KCNMB2 (potassium calcium-activated channel subfamily M regulatory beta subunit 2)
- KCNMB4 (potassium calcium-activated channel subfamily M regulatory beta subunit 4)
- MTOR (mechanistic target of rapamycin)
- NPR2 (natriuretic peptide receptor 2)
- SCN1A (sodium voltage-gated channel alpha subunit 1)
- SCN3A (sodium voltage-gated channel alpha subunit 3)
- SCN4B (sodium voltage-gated channel beta subunit 4)
- SCN9A (sodium voltage-gated channel alpha subunit 9)
